phosphatidylinositol 3-kinase complex, class ia
Homo sapiens, Harmonizome dataset COMPARTMENTS Text-mining Protein Localization Evidence Scores

A class I phosphatidylinositol 3-kinase complex that possesses 1-phosphatidylinositol-4-phosphate 3-kinase activity; comprises a catalytic class IA phosphoinositide 3-kinase (PI3K) subunit and an associated SH2 domain-containing regulatory subunit that is a member of a family of related proteins often called p85 proteins. Through the interaction with the SH2-containing adaptor subunits, Class IA PI3K catalytic subunits are linked to tyrosine kinase signaling pathways. (Gene Ontology, GO_0005943)

Set type: cellular component
Association: protein-cellular component associations from automated text-mining of biomedical literature
Measurement: association by text-mining

Genes (47):
PIK3CB PIK3CD PIK3CA PIK3R2 PIK3R1 AKT1 PTEN PIK3R3 CSF1R MTOR SRC ARHGEF25 PIK3C2A CSF1 INS PDGFRB VPS16 RILP CSH1 CSH2 IRS2 RAG2 PIK3CG BTK INPP5A
SNAI2 INPPL1 TNS1 A1BG GAB2 AGAP2 PTPN11 VAV2 NF1 TLR6 SYK EGFR PLCG2 RAC2 CAPNS1 PIK3C3 PLEK TAT TLR1 MAPK14 IRS1 CCND2
